# GO0022027 interkinetic nuclear migration

Organism: Homo sapiens
Source: miEAA, miRWalk GO mature

microRNAs (14):
- hsa-let-7d-5p
- hsa-miR-130b-3p
- hsa-miR-148b-3p
- hsa-miR-181a-3p
- hsa-miR-181a-5p
- hsa-miR-192-5p
- hsa-miR-193b-3p
- hsa-miR-196a-5p
- hsa-miR-19b-3p
- hsa-miR-20a-5p
- hsa-miR-33a-5p
- hsa-miR-342-3p
- hsa-miR-374b-5p
- hsa-miR-615-3p
